MP_ABNORMAL_INTESTINAL_GOBLET_CELL_PHYSIOLOGY
Mus musculus, MSigDB 2026.2.Mm, Mammalian Phenotype Ontology

any functional anomaly of the glandular simple columnar epithelial cell found in the mucosal lining of the small and large intestine, whose primary function is to secrete gel-forming mucins, the major components of mucus; intestinal goblet cells produce a number of effector molecules including a range of mucins and antimicrobial proteins, such as trefoil factors and resistin-like molecules, which enable these to play a key part in innate defense mechanisms in the gut, against both bacterial and parasitic infections

Exact source: MP:0013799

Members (5):
Cyba, Fam3d, Muc13, Slc12a2, Tvp23b
